Organism: Xenopus tropicalis
Source: Gene Ontology annotations
Aspect: biological process
Evidence codes: IBA biological aspect of ancestor

Genes annotated directly (1):
- slc38a5 (solute carrier family 38 member 5): involved in, IBA

Further genes annotated to more specific terms (6):
slc7a10, slc1a4, slc38a2, sfxn3, sfxn2, sfxn1

GO term: serine transport
The directed movement of L-serine, 2-amino-3-hydroxypropanoic acid, into, out of or within a cell, or between cells, by means of some agent such as a transporter or pore.
Identifier: GO:0032329
Parent terms: is a neutral amino acid transport; is a carboxylic acid transport; is a nitrogen compound transport
Child terms with annotated genes: L-serine transport (2); D-serine transmembrane transport (1); serine import across plasma membrane (1); serine import into mitochondrion (3)
